17012836-Table3
Homo sapiens, Enrichr library GeneSigDB

Study: PMID:17012836
Set type: gene signatures transcribed from tables of published papers
Resource: https://pubmed.ncbi.nlm.nih.gov/22110038/

Genes (9):
CCN6, RABEP1, CCL2, SORT1, ACOT4, CCL18, HS3ST2, FGA, LILRB2
